Organism: Homo sapiens
Source: Enrichr library HuBMAP ASCTplusB augmented 2022
Set type: marker genes of a cell type
Resource: https://hubmapconsortium.github.io/ccf-asct-reporter/

Genes (101):
- ASTN1 (astrotactin 1)
- ASXL3 (ASXL transcriptional regulator 3)
- ATP2B3 (ATPase plasma membrane Ca2+ transporting 3)
- BEND5 (BEN domain containing 5)
- CAMK2B (calcium/calmodulin dependent protein kinase II beta)
- CCDC177 (coiled-coil domain containing 177)
- CCKBR (cholecystokinin B receptor)
- CELF3 (CUGBP Elav-like family member 3)
- CLDN19 (claudin 19)
- CLDN6 (claudin 6)
- CNTFR (ciliary neurotrophic factor receptor)
- COL25A1 (collagen type XXV alpha 1 chain)
- COL2A1 (collagen type II alpha 1 chain)
- COL9A3 (collagen type IX alpha 3 chain)
- CPXM1 (carboxypeptidase X, M14 family member 1)
- CSRNP3 (cysteine and serine rich nuclear protein 3)
- CTNNA3 (catenin alpha 3)
- CTNND2 (catenin delta 2)
- DISP3 (dispatched RND transporter family member 3)
- DLK1 (delta like non-canonical Notch ligand 1)
- DLX5 (distal-less homeobox 5)
- DRD2 (dopamine receptor D2)
- ECEL1 (endothelin converting enzyme like 1)
- EMILIN3 (elastin microfibril interfacer 3)
- EPHA7 (EPH receptor A7)
- EPHA8 (EPH receptor A8)
- ERC2 (ELKS/RAB6-interacting/CAST family member 2)
- ESPNP (espin pseudogene)
- FBLL1 (fibrillarin like rRNA 2'-O-methyltransferase 1)
- FBN3 (fibrillin 3)
- GAL3ST3 (galactose-3-O-sulfotransferase 3)
- GALNT8 (polypeptide N-acetylgalactosaminyltransferase 8)
- GRIA2 (glutamate ionotropic receptor AMPA type subunit 2)
- GRIK5 (glutamate ionotropic receptor kainate type subunit 5)
- GRK1 (G protein-coupled receptor kinase 1)
- GRM2 (glutamate metabotropic receptor 2)
- GRM4 (glutamate metabotropic receptor 4)
- HEPACAM2 (HEPACAM family member 2)
- HRH3 (histamine receptor H3)
- HS6ST3 (heparan sulfate 6-O-sulfotransferase 3)
- IGDCC3 (immunoglobulin superfamily DCC subclass member 3)
- INSM1 (INSM transcriptional repressor 1)
- ISX (intestine specific homeobox)
- KCNB2 (potassium voltage-gated channel subfamily B member 2)
- KCNC1 (potassium voltage-gated channel subfamily C member 1)
- KCNH8 (potassium voltage-gated channel subfamily H member 8)
- KIF1A (kinesin family member 1A)
- KLHL14 (kelch like family member 14)
- LGI2 (leucine rich repeat LGI family member 2)
- LL0XNC01-240C2.1
- LRRN1 (leucine rich repeat neuronal 1)
- LRRTM1 (leucine rich repeat transmembrane neuronal 1)
- MAGEL2 (MAGE family member L2)
- MMP11 (matrix metallopeptidase 11)
- MPPED1 (metallophosphoesterase domain containing 1)
- MSI1 (musashi RNA binding protein 1)
- MYCN (MYCN proto-oncogene, bHLH transcription factor)
- MYO3A (myosin IIIA)
- NCAM1 (neural cell adhesion molecule 1)
- NKAIN2 (sodium/potassium transporting ATPase interacting 2)
- NOL4 (nucleolar protein 4)
- NRXN1 (neurexin 1)
- NSG2 (neuronal vesicle trafficking associated 2)
- OGDHL (oxoglutarate dehydrogenase L)
- OLFM3 (olfactomedin 3)
- OPRK1 (opioid receptor kappa 1)
- OTX2 (orthodenticle homeobox 2)
- PCDH19 (protocadherin 19)
- PCDH8 (protocadherin 8)
- PNCK (pregnancy up-regulated nonubiquitous CaM kinase)
- PROX1 (prospero homeobox 1)
- PSD2 (pleckstrin and Sec7 domain containing 2)
- RASL10B (RAS like family 10 member B)
- RASL11B (RAS like family 11 member B)
- RFX6 (regulatory factor X6)
- RIMBP2 (RIMS binding protein 2)
- RND2 (Rho family GTPase 2)
- RP5-875O13.7
- SCRT1 (scratch family transcriptional repressor 1)
- SH3GL2 (SH3 domain containing GRB2 like 2, endophilin A1)
- SHISA7 (shisa family member 7)
- SIX2 (SIX homeobox 2)
- SLC38A3 (solute carrier family 38 member 3)
- SLC7A3 (solute carrier family 7 member 3)
- SPSB4 (splA/ryanodine receptor domain and SOCS box containing 4)
- ST8SIA2 (ST8 alpha-N-acetyl-neuraminide alpha-2,8-sialyltransferase 2)
- STMN2 (stathmin 2)
- SV2A (synaptic vesicle glycoprotein 2A)
- TAFA4 (TAFA chemokine like family member 4)
- THPO (thrombopoietin)
- THSD7B (thrombospondin type 1 domain containing 7B)
- TLX1 (T cell leukemia homeobox 1)
- TMEM121B (transmembrane protein 121B)
- TMEM151B (transmembrane protein 151B)
- TMEM179 (transmembrane protein 179)
- TMEM200C (transmembrane protein 200C)
- TRPM5 (transient receptor potential cation channel subfamily M member 5)
- TTBK1 (tau tubulin kinase 1)
- TUBB8P11 (tubulin beta 8 class VIII pseudogene 11)
- UBE2QL1 (ubiquitin conjugating enzyme E2 QL1)
- XKR7 (XK related 7)

Set: Tracheobronchial chondrocyte - Respiratory System
